Relations of Homo sapiens GJC2 in curated interaction databases, through Pathway Commons

GJC2 interacts with ADGRG2 (HPRD) [PMID 15174051]; ADRA1B (HPRD) [PMID 15174051]; ADRB2 (IntAct/BioGRID) [PMID 28298427]; AGA (HPRD) [PMID 15174051]; AHSG (HPRD) [PMID 15174051]; ALB (IntAct/BioGRID/HPRD) [PMID 15174051]; AMPD3 (HPRD) [PMID 15174051]; AP1M1 (HPRD) [PMID 15174051]; AP4E1 (HPRD) [PMID 15174051]; APOA1 (HPRD) [PMID 15174051]; APOA2 (HPRD) [PMID 15174051]; APOA4 (HPRD) [PMID 15174051]; APOC1 (HPRD) [PMID 15174051]; APOC2 (HPRD) [PMID 15174051]; APOC3 (HPRD) [PMID 15174051]; APOE (HPRD) [PMID 15174051]; ATM (HPRD) [PMID 15174051]; BBC3 (HPRD) [PMID 15174051]; CABLES1 (HPRD) [PMID 15174051]; CAMTA1 (HPRD) [PMID 15174051]; CDC45 (HPRD) [PMID 15174051]; CDCP1 (HPRD) [PMID 15174051]; CEP44 (HPRD) [PMID 15174051]; CFB (HPRD) [PMID 15174051]; CFD (HPRD) [PMID 15174051].
GJC2 interacts with CFH (HPRD) [PMID 15174051]; CHKB (HPRD) [PMID 15174051]; CHRM2 (IntAct/BioGRID) [PMID 28298427]; CLCA2 (HPRD) [PMID 15174051]; CNOT1 (HPRD) [PMID 15174051]; CRB1 (HPRD) [PMID 15174051]; CROT (HPRD) [PMID 15174051]; CST3 (HPRD) [PMID 15174051]; CTSL (HPRD) [PMID 15174051]; DCD (HPRD) [PMID 15174051]; DERL1 (HPRD) [PMID 15174051]; DGKG (HPRD) [PMID 15174051]; DICER1 (HPRD) [PMID 15174051]; DMD (HPRD) [PMID 15174051]; F2 (HPRD) [PMID 15174051]; F2RL1 (IntAct/BioGRID) [PMID 28298427]; F7 (HPRD) [PMID 15174051]; FGA (HPRD) [PMID 15174051]; FN1 (HPRD) [PMID 15174051]; GABBR1 (HPRD) [PMID 15174051]; GARIN5B (HPRD) [PMID 15174051]; GCN1 (HPRD) [PMID 15174051]; GFAP (HPRD) [PMID 15174051]; GPR35 (IntAct/BioGRID) [PMID 28298427]; GRAP2 (HPRD) [PMID 15174051].
GJC2 interacts with GSN (HPRD) [PMID 15174051]; HP (HPRD) [PMID 15174051]; HPX (HPRD) [PMID 15174051]; IGDCC4 (HPRD) [PMID 15174051]; IGHG1 (HPRD) [PMID 15174051]; IGKC (HPRD) [PMID 15174051]; ITGA2 (HPRD) [PMID 15174051]; ITGB5 (HPRD) [PMID 15174051]; ITIH1 (HPRD) [PMID 15174051]; JARID2 (HPRD) [PMID 15174051]; KCNMA1 (HPRD) [PMID 15174051]; KLK3 (HPRD) [PMID 15174051]; KRT1 (HPRD) [PMID 15174051]; KRT10 (HPRD) [PMID 15174051]; KRT13 (HPRD) [PMID 15174051]; KRT14 (HPRD) [PMID 15174051]; KRT16 (HPRD) [PMID 15174051]; KRT5 (HPRD) [PMID 15174051]; KRT6A (HPRD) [PMID 15174051]; KRT6B (HPRD) [PMID 15174051]; KRT9 (HPRD) [PMID 15174051]; LAT (HPRD) [PMID 15174051]; LDB3 (HPRD) [PMID 15174051]; LTB4R2 (IntAct/BioGRID) [PMID 28298427]; MIA2 (HPRD) [PMID 15174051].
GJC2 interacts with MYL4 (HPRD) [PMID 15174051]; NCOA3 (HPRD) [PMID 15174051]; NLRC4 (HPRD) [PMID 15174051]; NPHS1 (HPRD) [PMID 15174051]; OBSL1 (HPRD) [PMID 15174051]; OR2T6 (HPRD) [PMID 15174051]; OR3A2 (HPRD) [PMID 15174051]; OR8D2 (HPRD) [PMID 15174051]; PALB2 (HPRD) [PMID 15174051]; PCDH1 (HPRD) [PMID 15174051]; PCED1B (HPRD) [PMID 15174051]; PDE4B (HPRD) [PMID 15174051]; PDZRN4 (HPRD) [PMID 15174051]; PEG3 (HPRD) [PMID 15174051]; PF4V1 (HPRD) [PMID 15174051]; PLA2G4F (HPRD) [PMID 15174051]; PLAG1 (HPRD) [PMID 15174051]; POU6F2 (HPRD) [PMID 15174051]; PPBP (HPRD) [PMID 15174051]; PRG4 (HPRD) [PMID 15174051]; PRSS3 (HPRD) [PMID 15174051]; PTGER4 (IntAct/BioGRID) [PMID 28298427]; QTRT2 (HPRD) [PMID 15174051]; RANBP2 (HPRD) [PMID 15174051]; RANBP3 (HPRD) [PMID 15174051].
GJC2 interacts with RESF1 (HPRD) [PMID 15174051]; RLF (HPRD) [PMID 15174051]; RYR2 (HPRD) [PMID 15174051]; SACS (HPRD) [PMID 15174051]; SCAF1 (HPRD) [PMID 15174051]; SCN5A (HPRD) [PMID 15174051]; SEC61B (HPRD) [PMID 15174051]; SEMA6C (HPRD) [PMID 15174051]; SERPING1 (HPRD) [PMID 15174051]; SETX (HPRD) [PMID 15174051]; SGO2 (HPRD) [PMID 15174051]; SH3BP5 (HPRD) [PMID 15174051]; SLA2 (HPRD) [PMID 15174051]; SLC1A5 (HPRD) [PMID 15174051]; SLC25A13 (HPRD) [PMID 15174051]; SLC9A8 (HPRD) [PMID 15174051]; SORBS3 (HPRD) [PMID 15174051]; SPAST (HPRD) [PMID 15174051]; SPATA31A7 (HPRD) [PMID 15174051]; ST13 (HPRD) [PMID 15174051]; THRAP3 (HPRD) [PMID 15174051]; TIAM1 (HPRD) [PMID 15174051]; TLN2 (HPRD) [PMID 15174051]; TMEM115 (HPRD) [PMID 15174051]; TRAPPC11 (HPRD) [PMID 15174051].
GJC2 interacts with TSC22D1 (HPRD) [PMID 15174051]; TTN (HPRD) [PMID 15174051]; TTPAL (HPRD) [PMID 15174051]; TTR (HPRD) [PMID 15174051]; ZNF232 (HPRD) [PMID 15174051]; ZNF292 (HPRD) [PMID 15174051].